Organism: Schizosaccharomyces pombe
Source: PomBase single-locus phenotype annotations

Genes whose perturbation gives this phenotype (1):
- cdc45 (DNA replication pre-initiation complex subunit Cdc45): sna41-goa1 (unknown, Not assayed or wild type, microscopy) PMID:11344166

Phenotype: protein mislocalized to nucleus during mitotic S phase
A cell phenotype in which a protein that is not normally found in the nucleus is observed there during S phase of a mitotic cell cycle.
Identifier: FYPO:0001676
Synonyms: ectopic protein localization to nucleus during mitotic S phase; protein mislocalised to nucleus during mitotic S phase; protein mislocalised to nucleus during S phase during vegetative growth; protein mislocalized to nucleus during S phase during vegetative growth; protein mislocalized to nucleus during S phase of mitotic cell cycle
Parent terms: is a protein mislocalized to nucleus during vegetative growth
